# CAMKV IDG kinase ARCHS4 coexpression

Organism: Homo sapiens
Source: Enrichr library ARCHS4 IDG Coexp
Set type: genes whose expression correlates most with the named gene across public RNA-seq samples
Resource: http://amp.pharm.mssm.edu/archs4

Genes (299):
PNMA8B, SCN3B, C14orf132, SVOP, SYT1, RAPGEF4, SYP, CTNND2, CALM1, SEPTIN5, SLC6A17, GABBR2, CHN1, MAPK8IP2, BRSK2, KLC1, YWHAH, SYN1, RPH3A, DLGAP3, LRRC7, MCF2L, TAFA5, PHYHIP, GRM5,
RAB11FIP4, NSG2, DDN, SEZ6L2, SLC22A17, XPR1, RIMS3, NDRG4, MGAT3, LYNX1, ENO2, CDK5R1, SALL2, MAP1B, CTXN1, DCTN1, SNCB, IDS, SHISA7, BSN, PRKCG, GALNT17, ARHGEF4, ATP2B3, TPPP,
SPTAN1, ADAM23, RBFOX1, RP5-1187M17.10, OGA, SLC6A7, SYNGR1, CDK5R2, MYT1L, KCNS1, CAMK2B, TMEM178A, RAB6B, B3GAT1, KALRN, GNAL, CACNG7, JPH3, ADGRL1, CA11, SCN8A, PACSIN1, SRCIN1, UNC13A, SLC17A7,
TMEM59L, NCAM1, SCAMP5, CALM3, KIAA0513, NEUROD6, PPFIA4, TTC9B, BRSK1, STXBP1, HRH3, NCS1, GABBR1, GNAO1, PIANP, SCN2B, NRXN2, PALM, GPR162, CALY, RIMS4, TMOD2, DIRAS2, ENC1, CHRM1,
VXN, CELF3, PTPN5, PRRT2, PITPNM3, NAPB, GAS7, STX1A, ATP2B2, CADM3, RP11-236P24.1, CORO2B, PHF24, CPLX2, KIF5C, STMN3, CACNA1B, DRP2, LHFPL4, FAIM2, CAMK2A, EFR3B, PNMA8A, APBB1, DNM1,
B4GAT1, KCNT1, CACNG3, HPCA, SERPINI1, AGAP1, SCN2A, PNMA3, SCRN1, HCN2, AGAP2, KIDINS220, RTN3, CADM2, TMEM151B, NPTXR, SMIM17, APBA1, CTNNA2, ANKRD24, TMEM130, KIF1A, LGI3, CHST1, FXYD6,
APLP1, SEPTIN3, PPP2R2B, DOCK3, PPP2R2C, SLC8A2, ANK2, CHD5, KCNA2, HPCAL4, ADCY5, KCNQ2, SMIM43, LONRF2, SPTBN4, APBA2, REEP2, DIRAS1, RUNDC3A, SV2A, KCNJ9, STX1B, MAPRE3, NFASC, BMERB1,
SLC1A2, CLSTN3, KNDC1, PGBD5, ADD2, ATP1A3, SMIM10L2A, ARHGDIG, CEND1, GABRA5, PDXP, WASF1, SNAP25, PRKAR1B, LRTM2, FAM131B, UNC5A, DCLK1, NTRK3, NRGN, KIF3C, GABRA1, VAMP2, FAM219A, MAPK8IP1,
SULT4A1, ELAVL4, RP3-403A15.5, SV2B, FAM163B, KCNH3, KCNC2, GRIK5, THRA, RASGRF1, MTURN, CPLX1, JPH4, NYAP1, NGEF, SYNGR3, CAMK2N1, PDZD4, SLC25A23, PDE2A, MPPED1, ARNT2, ARHGEF25, SYT11, MGAT5B,
TTBK1, RP4-718P11.1, SNPH, PCDHGC5, GABRD, ARHGEF9, NMNAT2, CCK, LINGO1, AK5, SH3GL2, CABP1, VSNL1, ASTN1, SYN2, OPCML, DLG4, GDI1, PPFIA3, KHDRBS3, HAPLN4, CASKIN1, RTN1, DLG2, KIAA1549L,
CLIP3, ADGRB2, TMEM151A, VSTM2B, CNTNAP1, TSPAN7, CNKSR2, RAB3A, ASPNAT, DLGAP1, RAP1GAP, ELAVL3, GABRB3, SPTBN2, DUSP8, GRIN1, MAPT, IQSEC2, DNAJC6, MDGA1, NFIB, KCNJ4, MAP3K10, ATP6V1G2, PSD,
MAP2, MAP1A, SLC12A5, NCDN, ASPHD1, ADAM11, ADCY1, IQSEC3, TUBB4A, KIF1B, CLSTN1, LMTK3, PRKCZ, CREG2, PSD3, SOHLH1, AKAP6, YWHAG, GRIA2, SNAP91, BRINP1, OLFM1, SHC3, CLCN4
